# WAOSEL

Organism: Homo sapiens
Source: Harmonizome dataset DepMap CRISPR Gene Dependency
Set type: cell line
Association: gene-cell line associations by sensitivity of cell line to gene knockdown
Measurement: relative cell proliferation

Chronic Lymphocytic Leukemia/Small Lymphocytic Lymphoma cell line (Cancer Dependency Map)

Genes (1033):
FBXW2, DNMT3B, RSPO4, TFF1, ZNF8, SBK2, WWOX, CCM2L, PRND, TMEM74B, IL12B, ZNF749, MYLK3, ASIP, BPIFA3, C20orf96, GNRH2, CLU, SERTAD2, PCDHGA3, NMUR1, BET1L, KIF3B, ADPRH, DNMBP,
BPIFA1, TTC23, LEFTY1, SLC11A1, CYP39A1, PKP3, GLB1, BPIFB2, TP53INP2, DNAJB2, PLTP, BATF, DOCK2, SPINK8, ZDHHC16, WIPF1, CHST6, CFAP91, UBE2J1, PHLPP1, TIGD7, ZNF705G, ZNF821, CHADL, MZB1,
MYT1L, AGO2, RRAGD, GARIN3, KRABD2, HERPUD1, CSTB, DNAL4, HAVCR1, SRARP, IFI27L2, SLC17A6, CKMT2, KCTD17, SPIB, SHD, CCDC68, RALY, LRWD1, TIAM2, RBPJ, H3-5, LY86, RTP5, ITPR1,
FZD7, DNMT3L, SASH3, PNPLA2, SNX31, PRR35, RETN, ZNF292, XCL1, ZBED6, SIAH3, DNASE1L2, OR2G3, SCN3B, DEF6, ZFP42, C2CD2, MAN2A2, FAM161B, STRA6, COMMD7, SERPINA5, LYZL4, SVIL, SKI,
ADCK5, LONRF1, SERPINB1, MORN1, NSG1, TBCCD1, EFHD1, MSS51, TM9SF4, HEATR4, TNK2, SNTB2, KLHL38, LRFN1, LRCH4, ZNF649, ZDHHC22, SYT9, PCDHB12, EVI5L, MYH8, PCSK1N, AFTPH, THEMIS2, COL5A2,
ATP6V1C2, CBFA2T2, TEX26, B3GALNT2, PUS10, PCDHB13, DCAF8, SLC2A13, OXNAD1, NCAN, CDKN2AIP, GSTCD, CD19, RBM12B, CPXCR1, NLRC4, PXMP4, TRDMT1, SLC44A4, OR6M1, GORASP2, SSC4D, CD81, KRTAP12-1, ZP3,
GTF2IRD1, CORO1A, LTC4S, SLIT1, MUSK, SNX4, AHRR, HELT, MEF2C, IKBKB, MACROH2A1, SLC17A2, FES, BPIFA2, BHMT2, SENP5, SDC3, TMEM131L, MAPT, GPX3, LRRC24, APBB1, BPIFB4, SIRPB2, CSDC2,
TMEM54, PRRG2, BICRAL, FCAMR, NEURL2, GABRG3, ABHD12B, OR8B12, PTPRF, ITGAL, PLCG2, TNFRSF6B, CDR2L, PAX5, TNN, EEF1D, PMM1, MYOM1, TMPRSS13, AGBL2, MROH6, AJUBA, LRRC42, CCER2, HDAC11,
ZNF80, KCTD9, LYSMD2, CDCA7, TCP11L2, NOL4L, ENTREP3, DNAH11, ULBP1, CSN1S1, RMND5B, HSPA12B, BSG, IFT27, TERB2, ZNF3, SFMBT2, CNOT12, GSDMD, AP1M1, TMEM88, OXSR1, CATIP, NXPE2, POU2AF1,
RNFT1, CAPZA1, TMEM39B, TNNI2, CHGB, SPATC1, DMWD, LMO7, SLA, LYPD5, PRAP1, VN1R4, ZHX2, EBF1, DECR2, BCL7A, MAN1B1, ATP2B4, TTYH3, UGT1A3, APPL2, ARL4A, PPP4R3B, XXYLT1, PAIP2B,
SYNDIG1L, PCDHA7, SELENOT, AFF1, PIK3R1, DEAF1, KHK, ATF1, LILRB2, TMEM98, MEIS3, GAPVD1, LRP8, P2RX2, MS4A2, OLFM2, SLC27A4, REL, CD3G, RABEP2, PRPH, PKIG, CTHRC1, TMEM144, RBCK1,
SEZ6, COL9A1, HBD, KIAA1191, PRKX, CCND2, ABCB9, CLCN7, HSD3B7, FXYD7, SBSPON, SLC35F6, SKOR2, PHRF1, NFKB1, CYP1A1, BOD1L2, CYB5D2, SAP30, IHH, B3GNT3, SH3GL1, CASTOR2, CRYBB2, SLC23A2,
COL18A1, LINS1, ZNF250, GDI2, C20orf141, KSR1, XKR7, COL27A1, STK17A, HSF2BP, PIK3AP1, NINJ2, PGPEP1L, CREB3L3, TP73, TNR, SPEF1, TPBGL, MOS, SLC6A8, USP21, COX4I2, IRF4, RAC2, ANKRD44,
LSMEM2, SIRT3, SYCP2L, RAB11FIP3, METTL23, ZNF189, EXO5, RIPOR2, SLC6A3, POTEM, IRF2, PZP, TGDS, SLC16A5, ITSN2, PWWP2B, VIL1, IFI30, TMEM222, DDX4, RNASET2, MPST, ECHDC2, VAMP1, SKIDA1,
IQCH, ASXL1, APOC3, E2F4, ZDHHC24, B3GALT4, PROSER1, UCP3, ERICH5, LRRC31, RNF130, DENND1A, TMC7, TAF9B, TWF2, ZNF667, TMEM276, HCK, ZNF48, IRF6, TM7SF2, TKFC, IL6, ZNF837, ATF6,
OLFML2B, SDR42E1, ICMT, LRCH3, CHSY3, OR51T1, POR, CD48, CSMD1, ZCWPW2, TMEM248, SLC27A1, RNPEP, ZDBF2, DMD, FUCA1, DENND11, LZTR1, TRPM2, SH2D4A, ANXA5, CLPS, CUEDC1, SNTA1, LAT2,
DRC12, MMP15, VPS37B, PIGU, NT5C1A, TRIM10, NRG1, FOXS1, ZFYVE26, PLAC8L1, NUP210, PDYN, SPPL2A, LGI3, ZNF366, ZC3H10, PRSS33, PRNP, SLC26A1, ABL2, LRTM2, SUN5, STK10, CLSTN3, OIT3,
TENT5B, SYCE1, IFNLR1, DYSF, MAP7D1, OR13C5, MED12L, HMHB1, B4GALNT4, OR14C36, LY6G6C, AGO4, DOCK11, RNF6, ALG3, PRSS3, SCTR, C11orf58, BZW1, MYO9B, PLAU, PIAS3, MAP4, PSME3IP1, ADGRF3,
LYPLA2, SPMIP4, MZF1, FAHD2B, ZNF202, OCLN, ZNF775, SLC38A7, ZNF410, OTOP3, PTP4A2, NAB2, PRAMEF12, ACCSL, OSTM1, TFR2, RBP5, FAM193A, LDLRAP1, ZNF543, CBX1, ZNF707, TUBA8, SRM, SH3PXD2A,
RTP2, HSPB2, PRSS22, NUDT2, C17orf107, JCAD, CHCHD6, AKT1S1, PGCKA1, OR7G3, RASGRP1, SPATA45, CCNJ, TRIM24, PATZ1, ATP1A2, VSIR, DDIT3, PODXL2, FAT4, KRT40, KCNQ2, SERPINA12, RMDN1, PRRT2,
RFXANK, CCDC125, DRC9, UCN, CD86, MTHFR, CLIC3, ZG16B, PDCD4, GNPNAT1, EXOC3L2, NCSTN, SIDT1, SELL, CRYBG1, API5, ZNF75D, MAP7D3, DEDD, IQCE, AKT2, RAB11FIP4, ZNF319, APBB2, BSN,
SMG9, ZFAND2B, TCP11, HFE, MYB, LYG1, HM13, TSPAN18, AANAT, MAP3K8, FEZF1, GPR4, E2F1, MMP17, DGKI, LTBP3, CSRNP3, NMUR2, C2orf42, PHF11, MEAK7, TRIM54, MEF2A, ZNF304, PPP4R3A,
TMEM198, CLDN6, POU2F3, ZNF513, ICAM4, NAXD, YJEFN3, CCL25, RLF, DCAF5, BCL2L12, CNGA4, ST6GALNAC4, OASL, CCRL2, PEAK3, EPHA2, MASP1, ARID3A, SMIM1, CRIP1, N4BP3, MOSMO, UGT2A3, TMEM45B,
RPH3AL, NRBF2, MBNL1, PIK3CD, KYAT1, ABRAXAS2, ACSS2, ABTB1, FA2H, PLBD2, C18orf32, JAML, SRSF12, ZNF408, BRD1, CNTNAP3, ANXA3, CCK, IGF2BP3, HOGA1, ZNF860, POMK, ADRA2A, CALCOCO2, OR2S2,
CCDC170, TENT5A, POLI, DEPDC1, NAPRT, MDH1B, DNAJB11, MEX3A, RTN3, IDS, MAF1, RIBC1, PSMB9, WNT1, CXXC5, TM4SF19, MAP9, FYN, TSNARE1, GLB1L3, AXIN1, GNAT3, NYAP2, PDCD6, TIGD5,
CADM4, NRAP, SP140, PGAM4, LCP1, TTR, HADHA, EIF4EBP3, NLRP12, FAM171A1, ACTL8, MELTF, HES7, TMEM176B, OR6C75, HYAL2, NCKAP1L, ANKRD54, YWHAH, NRK, BANK1, SETD5, PLA2G4C, RFPL3, CANX,
NEU3, CLCNKB, HAS1, PRKCZ, DMPK, CSAD, HCFC1R1, IRF7, MKRN3, BRIP1, CMC1, FCAR, ANXA7, BCOR, SEMA6B, ISOC2, WDTC1, OSBPL7, ZBTB21, MAP1LC3A, HPCAL4, ACAN, BPIFB6, ZNF536, H4C1,
IFNA21, CDK5R2, TMEM239, ZNF787, MANF, SYNGR3, CCDC78, INHBC, S100A2, IPO5, ABCB8, IFITM2, CNPPD1, CREBBP, DUSP26, FCRLB, CYP11B1, ZSCAN29, AKT3, ZBTB5, NPNT, LAMP3, THBS1, STARD3NL, SPSB4,
GABRD, FCHSD2, ASB7, IPO4, SIGLEC11, GPR183, CCKAR, OR52I1, CFAP77, LRRC3B, BPIFB1, PRDM2, DUOXA1, RNF170, ATP4B, WNT5B, LINGO3, CSPP1, CES4A, CSPG4, H2BC17, CELF2, BBC3, CDKN1C, ADGRE1,
TIMP1, TRAPPC10, HIC2, VAMP4, STXBP1, MICA, EPHA10, PSCA, UBASH3A, RNF166, CLDN3, C2CD4D, NXPE1, INF2, TBC1D16, ELAC1, DPEP1, UBE2G2, HDGF, DAGLB, SACK1F, SAP25, SMARCD1, PSMD9, YPEL3,
CCL28, TXNDC11, MMD, CUL4A, FGF21, LRRC61, NT5DC3, DCUN1D3, SEL1L3, PPP1R3B, NOX5, CFAP100, ERG28, MXD1, C14orf119, NLRP8, DCP2, NOL3, TMEM150A, FBF1, BCL6B, SLC6A6, C1QTNF4, TINAGL1, TSSK4,
PPP1R15A, SLC20A1, PDE8B, TXNDC15, MRC2, SPNS2, PATE2, ANXA4, REEP6, PDXDC1, ALDH3A1, BLCAP, PRDM6, SLC25A10, PYGO2, OTOG, EXOC6, RNASE8, VPS13B, ADAMTS17, CABP1, STH, OR2T27, RAB38, AHSG,
PUSL1, MALL, BLVRB, CAV1, FCHO1, TIMD4, AQP1, MYH1, SRPX2, SPACA7, PIGG, CEP72, CAMKK1, APOM, DPM1, KRTCAP2, HPSE, COQ5, ARHGAP4, TMEM236, RIPK4, ZEB1, MYO7A, RBMS2, FBXL16,
UGT1A1, AVP, ZNF836, PPP1R13L, LGR5, PAQR7, KIF26B, RASGRP3, SMTNL2, GADD45G, MARCHF1, SPATS2L, TRIM68, ACSL4, SLX9, NLRP13, HCRTR1, RALGDS, TMEM86A, SPR, KIF27, TMEM68, HERC3, SCRN2, PSMB8,
COLEC11, IL22RA2, ZNF587B, AVPI1, NFKBIB, ECHDC3, ZNF853, M1AP, BICDL1, ANKLE1, MPV17, DDX39A, CCNC, OTX1, ZNF93, MGAT2, PLEKHA8, TMED9, UNK, SLC8B1, SYK, ROCK2, SIRT5, KLK2, CA12,
FHOD1, IQSEC2, LRRC46, KLHL26, NDRG2, TARBP2, ZNF554, PTGES2, PLEKHA3, OGFOD3, SIX1, LRRN4CL, LRCH2, SLC16A6, ATP1B3, FHL2, MYH2, SLC25A24, LTB4R2, P2RX5, GPR135, SOCS5, NMNAT1, ASPHD2, C18orf63,
DPY19L2, ZNF764, RBM18, CD63, CCDC198, P4HTM, CEND1, TOR1AIP1, TRAF1, ADAMTS6, FER, KIAA1328, ADGRG2, MITD1, MTCH1, NRSN2, PTK2B, FAM170A, LOC105375355, MGAM, ZNF185, RDH13, REP15, RSPH14, MRGPRX2,
TBC1D10A, HADH, ZNF746, APP, TCAF1, SLC25A34, KRTAP9-8, CFB, PEDS1, TLL2, PALLD, PTCH2, HOXC5, TRIM28, USP43, GNB5, SP1, UBE3A, IL18RAP, ZNF583, PRAG1, SPRN, ZNF580, ZNF621, AQP12B,
PPCDC, ALG9, PLOD1, RNF19B, PMM2, IREB2, GPSM3, DBH, SLC33A1, ADRA1D, MNMIP1, DAXX, C1orf141, NPBWR1, CELF6, TMEM87A, H4C2, CAMK4, ANKRD53, TYRO3, CSTPP1, KLHL32, CHRNA6, INO80C, GCKR,
ZFYVE1, KRTAP5-6, CHST5, NCOR2, DPM2, CYP4V2, TNFRSF1A, ZNF479, TRPC3, STARD5, MSH4, PRUNE1, GALNT17, STYXL1, TSPYL4, ANKRD6, CCR7, FBXO11, CAND2, PLEKHA4, SEC14L1, CIZ1, CIMIP7, GNB1, NR4A3,
MARCHF6, STMND1, NAT16, CCDC150, RAB29, MCOLN1, ALX4, CFAP161, BBS1, TXN2, ELOVL7, EML3, TRPA1, TNRC6A, MCAM, PYGM, FAM161A, ZBTB37, F7, PIK3R3, RASAL2, WASHC2C, HS1BP3, GIMAP6, GPR37L1,
PDSS1, PNMA2, EIF2D, DPYSL4, SPAG1, VWA5B2, CA5A, MTMR14

Link: https://depmap.org/portal/cell_line/ACH-001707
